Organism: Danio rerio
Source: FishEnrichr library GO Biological Process 2018
Set type: genes annotated to a Gene Ontology biological process

Genes (14):
rpn1, st6galnac3, stt3b, tusc3, st6galnac5a, ddost, st6galnac6, magt1, uggt1, st6galnac5b, st6galnac4, vcp, uggt2, syvn1

Gene list: protein N-linked glycosylation via asparagine (GO:0018279)
